# NARP syndrome

Organism: Mus musculus
Source: Alliance of Genome Resources disease annotations
Evidence codes: IEA electronic annotation

A mitochondrial metabolism disease characterized by developmental delay, retinitis pigmentosa, dementia, seizures, ataxia, proximal neurogenic muscle weakness, and sensory neuropathy that has material basis in heteroplasmic mutation in the mitochondrial gene MTATP6.

Associated genes (1):
- mt-Atp6 (ATP synthase 6, mitochondrial): implicated via orthology, IEA based on ATP6 (Sce), MT-ATP6 (Hsa)

Identifier: DOID:0111273
Synonyms: neurogenic muscle weakness, ataxia, and retinitis pigmentosa; neurogenic muscle weakness-ataxia-retinitis pigmentosa syndrome; neuropathy, ataxia and retinitis pigmentosa; neuropathy, ataxia, retinitis pigmentosa syndrome
Parent terms: is a retinitis pigmentosa; is a mitochondrial myopathy
